Organism: Homo sapiens
Source: Harmonizome dataset Pathway Commons Protein-Protein Interactions
Set type: interacting protein
Association: protein-protein associations from low-throughput or high-throughput protein-protein interaction data
Measurement: association by data aggregation

Genes (236):
AGK, ATP5F1B, NDUFS1, SUCLG1, ATAD3A, MRPL54, SLC25A11, RPUSD3, TEFM, ERAL1, UBC, MRPL51, NDUFV1, MRPL16, NDUFS8, ATP5PB, SLC25A12, SLC25A5, MRPL49, PMPCB, GTPBP10, MRPL2, MRPS31, MRPL48, PTCD3,
MRPL19, MRPS28, VDAC3, MRPS24, TMLHE, MALSU1, MRPL9, KARS1, MRPS17, DBT, MRM1, MRPL14, MRPL20, OAT, UQCRC1, XRN2, MTG1, PRDX4, POLRMT, MCCC2, SLIRP, PRDX5, HDHD5, ACOT9, PHB2,
MRPL41, METTL17, MRPL21, MOV10, MRPL23, PCCB, MRPL40, TRMT10C, MRPL55, MTIF2, PARS2, MRPS16, ACADVL, BAG3, TRAP1, MRPL43, MRPL58, SARS2, MRPL13, SUPV3L1, SLC25A3, PTCD1, COX4I1, HK1, HSPD1,
TARS2, NDUFS3, DNAJA3, SUCLG2, YME1L1, PHLDA3, NDUFA9, PDK3, SFXN1, MRPL47, ELAVL1, SLC25A4, UQCRC2, GLDC, MRPL18, HSPA1B, LETM1, MRPL28, ECH1, MRPL4, CHCHD1, NSUN4, PUS1, MRPL12, C1QBP,
DAP3, MRPL46, AIFM1, SLC25A1, THNSL1, ACAD9, ECI1, MRPS21, MRPL37, MMAB, MRPL22, ATP5F1A, MRPS15, AARS2, PGAM5, MRPL15, TFB2M, SDHB, DDX28, MRPS27, AP2M1, NIPSNAP1, MRPL3, TIMM21, MRPL11,
SLC25A13, SSBP1, NGRN, MRPS2, MRPS23, GRPEL1, MTPAP, ISCA1, HARS2, ATP5F1C, TWNK, HNRNPDL, MRPL38, MCU, CPT2, TFAM, MRPL45, RCC1L, TRUB2, DLD, PMPCA, TUFM, FASTKD1, GLUD1, MTRES1,
TOP1, NDUFS2, ATAD3B, MRPS11, ETFA, ALDH2, MRPL17, HADHA, RBFA, ALDH1B1, VDAC1, AFG3L2, MRPL39, GADD45GIP1, MRPS30, MRPL50, MRPS34, UQCRFS1, ERLIN2, MRPS18A, PNPT1, PRORP, OXA1L, LONP1, PYCR2,
MRPS7, MRPS9, SHMT2, MCAT, FLAD1, RARS2, COQ8A, SUCLA2, MRPS6, IGF2BP2, HSD17B10, DHX30, MRPS18B, ALDH18A1, HSPA9, MRPS35, IMMT, LRPPRC, CLPX, FASTKD2, TFB1M, AASS, MRPS5, SLC25A6, SLC25A10,
MRPL24, ABCB7, MRPL32, NDUFA13, PUSL1, YARS2, VARS2, MMUT, PHB1, NOA1, ATP5PD, ATP5MG, RPUSD4, SDHA, STOML2, HSPA8, MRPL44, MRPL27, SLC25A18, NME4, MRPS26, MRPL10, MRPS14, NDUFAF3, FARS2,
GRSF1, MRRF, MRPL1, TSFM, POLDIP2, MRM3, ILF3, MRPS22, ALDH1L2, ME2, MRPS25

Gene set: MRPS10
mitochondrial ribosomal protein S10. Mammalian mitochondrial ribosomal proteins are encoded by nuclear genes and help in protein synthesis within the mitochondrion. Mitochondrial ribosomes (mitoribosomes) consist of a small 28S subunit and a large 39S subunit. They have an estimated 75% protein to rRNA composition compared to prokaryotic ribosomes, where this ratio is reversed. Another difference between mammalian mitoribosomes and prokaryotic ribosomes is that the latter contain a 5S rRNA. Among different species, the proteins comprising the mitoribosome differ greatly in sequence, and sometimes in biochemical properties, which prevents easy recognition by sequence homology. This gene encodes a 28S subunit protein that belongs to the ribosomal protein S10P family. Pseudogenes corresponding to this gene are found on chromosomes 1q, 3p, and 9p. [provided by RefSeq, Jul 2008] (NCBI Entrez Gene Database, 55173)
Link: http://www.ncbi.nlm.nih.gov/gene/55173
